POC5
Homo sapiens, miEAA, miRTarBase mature

microRNAs (7):
- hsa-miR-2054
- hsa-miR-2682-3p
- hsa-miR-643
- hsa-miR-6781-3p
- hsa-miR-6819-3p
- hsa-miR-6877-3p
- hsa-miR-7109-3p
